Gene set: organic substance transport
Species: Homo sapiens
Database: Harmonizome dataset GO Biological Process Annotations 2015
Description: The directed movement of organic substances into, out of or within a cell, or between cells, or within a multicellular organism by means of some agent such as a transporter or pore. An organic substance is a molecular entity that contains carbon. (Gene Ontology, GO_0071702)
Link: http://amigo.geneontology.org/amigo/term/GO:0071702
Set type: biological process

Genes (1774):
ARRB1, SRSF10, TH, SMG1, RABEP2, ABCA6, SLC10A1, TF, ATP6V0A4, GGA2, DUOXA1, DDX39A, SLC6A13, RAB3IP, ABCB11, RPL5, SLC6A12, NCBP1, NHERF1, SLC16A14, RAB18, RAB6C, TOMM20L, BUD13, SLC13A3,
RFFL, SERPINA5, C2CD5, FLVCR1, SLC25A15, ACSL1, RGPD8, OSBPL7, SAR1A, HOOK1, APOL6, ATP6V0A2, ATP8B3, SAMM50, SNCG, GHRL, RILPL1, POFUT3, SEC22B, GIPC1, HPX, ADA, DDC, RAB3B, PRKN,
RAB6B, VPS13D, SNX27, STX4, KLRF2, CDC50A, RPS15, TAOK2, MCM3AP, FCER1G, GULP1, ITGB1, SLC38A7, STARD5, AQP2, AP4S1, TSC1, SLC16A2, SLC25A29, HES1, RAB34, POM121, KLC1, MTM1, SLC10A2,
ATG16L1, PRKG2, ATP6V1C1, VPS13B, AAAS, JAK2, CROT, HAP1, LTBP4, RPL12, AP3D1, RPL26, SLC27A4, HK1, JAK3, CHMP4C, MECP2, AP3S2, GLE1, TAF7, DDX39B, NFKBIA, SLC22A13, HSPA9, FABP3,
PALM, SNX14, GRM2, TOB1, SNX9, STXBP5L, NUP210, SLC26A6, TCP1, RHBDF1, F2RL1, ATP6V1G2, SPTBN1, TGFB1, GRIK2, CDH17, MVB12B, CA4, SLC4A3, RANGRF, DOP1B, EPS15, KPNA5, OSBPL2, MRPL18,
RABIF, INHBA, EXOC6B, RAB1B, GPIHBP1, PLA2G4A, ANO3, SARNP, FCER1A, SCFD2, IPO9, NUP133, PABPN1, AQP7, SLC1A7, SLC38A8, NTRK2, XBP1, RANBP3, SEC24A, RPS25, ABCA8, OLFM2, SLC7A2, TMED9,
SENP2, SCARB1, SLC13A5, HNRNPA1, AGAP3, MX2, ABRA, CACNB1, APBA2, CA6, APOL1, DNM2, NUP43, MYO1C, PRKAG2, BBS2, CHMP7, SLC6A3, RABL3, RHOD, SLC25A6, CSE1L, GOPC, NPC1L1, SCAMP2,
RAB5B, WASHC4, ABCG8, SLC2A8, SLC51A, SLC67A1, VPS54, STX5, OSBPL6, SLC2A1, SLC26A8, NUP54, APOO, SRSF9, SLC35C1, RPS21, SLC3A2, PPFIA3, RAB24, PNPT1, SNF8, MTTP, OSBP2, KHSRP, ZFAND6,
TSC2, PRELID1, KIF5C, RAB3C, SEC31A, SORBS1, ERBIN, HBB, NUP188, NLGN1, SNX5, AKAP5, RAB29, ATP6V0E2, ACSL6, SIX2, CBLIF, MYO5A, STAP1, SLC25A24, AP2M1, OSBPL8, SLC52A2, ALYREF, CD40LG,
LCN1, APOC1, SLC5A6, BDKRB2, SEC23IP, SLC4A10, SLC17A8, EIF5A, RAB7B, ABCG2, SLC38A3, TRNT1, KPNA1, TIMM10B, RPS28, DNAJC27, APOF, SLC4A1, SOAT1, AP3M1, TSPAN1, ATP6V1C2, SLC6A4, VPS29, SLCO4A1,
ANK1, DHX38, EXOC6, SNAP91, CHMP2B, RPGR, RABEP1, RPL3L, ILDR2, STX8, TRAK1, RABGEF1, LRPPRC, AGTR2, AP1M2, SLC5A11, STAM, ANKRD27, ANO6, TIMM44, RAB27A, SLC35A1, RPS29, DRD1, AP1S3,
MIA3, SEC16B, VTA1, MTERF4, ATG4A, PHAX, ACAP1, MCFD2, SLC36A4, SPNS2, CA7, STX7, SLC25A33, CHML, SLC1A4, SLC52A1, AHCTF1, RPL13, OSBPL9, ATP6V0A1, CADPS, PGAP1, SNAP29, OSBPL10, SNX30,
AP5B1, ACSL3, SLC2A4, TOM1L2, SIDT1, ATP6V0D1, AP3B1, WASHC5, NDC1, SMPD3, APOB, SFXN5, DNAJC19, ABCA9, ATP6V0E1, RPL19, IPO4, PNLIP, THOC5, ABCA13, CHM, RABL2B, CETP, RAMP2, STON2,
XPO1, COG2, ING1, EIF2AK3, CHTOP, COG6, SLC37A2, F2R, TOMM22, CLN8, RHOB, AAGAB, SLC16A7, RAB27B, VPS26A, GCK, SLC26A9, ATP6V1G3, EDN3, NUP37, RTN2, RBM22, BCAP29, SERP2, RIMS1,
TCF7L2, TOMM6, CD63, ATG3, PEX1, RAB23, SLC11A1, VPS37D, SLC25A32, GFER, MFSD2A, UNC119, CHMP1A, SLC38A11, RPL29, RAB11FIP5, PPARA, ANXA1, TP53, RTP4, VGF, ACACA, HHEX, FABP6, SLC16A4,
SVBP, ACE, ARF5, SLC7A1, NCF1, IL1RN, POLDIP3, STX19, SNUPN, TNFSF13B, ABCD1, SRP19, TCIRG1, SEC24D, NPC2, TMED1, GGA3, GNPTAB, TIMM8A, DRD3, MACIR, SMG7, STXBP1, GHRHR, SRSF3,
COPZ2, KIF13A, LEP, ATP6V1B2, LIPC, STXBP5, TREM1, SLC7A11, NUP107, SLC19A1, GOSR1, ANXA2, SELENBP1, SNX33, APOA1, YWHAG, VPS13C, SLC22A7, VPS36, CHCHD4, SERPINA7, SEC61G, DENND1A, LDLR, IFIT1,
HK3, CLTA, AP5S1, YWHAB, ABCC2, SRSF7, RPN1, GABARAP, SLC6A14, SLC15A4, APOC3, SLC2A5, CACNA1C, SCP2, SLC25A10, SRSF2, TMED4, SLC14A2, ATXN2, SLC6A6, HSP90B1, STX11, NXT1, SUPT6H, RAB3IL1,
RANBP6, SLC28A3, MSR1, PPP1R10, SNX19, ARFGAP1, YWHAQ, NISCH, SLC36A3, ATP10D, SRSF1, ATG9A, CTTN, SNX31, AP1AR, HTT, G3BP2, AP3B2, GOLT1B, DRD4, CPSF1, ATP6V0B, VPS16, AKR1C3, SLC36A2,
RAB43, TESC, IFT20, CTNS, LILRB1, PEX6, SNAP23, U2AF2, SLC60A2, RPL7, AP2S1, AP1S2, ATG10, AP1M1, CRYM, ARFGAP2, USO1, STARD6, UEVLD, LSG1, MFN2, BAAT, SPIRE2, STX1A, POLA2,
SLC7A10, NUP93, HSPA4, RAB4B, NOL6, SLC1A6, HNF1A, SERINC2, ABCC3, CLIP3, PGAP2, SLC7A9, ABCG1, RPS6, WFS1, TRPV4, YIPF5, ABCA7, SERAC1, CALCR, DOP1A, VPS11, RAP1A, RPL18A, NPM1,
PCSK5, ZG16, LCN12, RPS15A, APPBP2, UNC119B, TAPBP, RBPJ, PACS2, GRPEL1, CFL1, OSBPL1A, SSR3, SLC25A4, IPO11, FKBP1B, DDX25, SRP14, COPB1, ATP6V0C, SLC25A19, AP2A2, LMAN2, PRKAB2, ATP6V1H,
AQP4, RPS4X, SLC27A5, ADORA3, SCFD1, CHKA, SLC15A5, DYNLT1, NUP62CL, SLC2A7, SLC25A26, DENND2A, BET1, RBSN, YIF1A, LRP1B, TTC8, ATP6V0D2, ERC1, RAE1, SLC15A2, KLF15, ACD, VIP, CHMP1B,
SLC38A5, SYK, BCL6, AP2B1, SLC48A1, RPS23, BET1L, ACACB, RBFOX1, CBLB, RGPD1, QKI, SLC5A2, CHMP4A, AQP10, RAB21, SLC16A11, CPLX3, NAPA, APOD, PRELID3A, RAMP1, AQP8, PIK3R4, SPRN,
SNX12, SYNGR2, STRADA, SLC22A1, CHP2, CCT6B, IFNG, TRIAP1, NCKIPSD, FFAR1, HDAC6, SLC7A4, SESN2, RPS9, RPS27, ACSL4, SLC38A4, SNX1, SCG2, EIF5AL1, NEDD4, STX3, MYO5B, SLC35F3, TSG101,
EXOC4, SLC44A4, JUN, RAB8A, SLC10A4, SNX7, SEC61A1, COG5, RPL6, CHRM5, PRKAA2, RPL35A, AVP, RAB31, SLC52A3, RAB22A, ICMT, MYO6, RPL28, PKDCC, PRICKLE1, BTK, ASIC3, GOLPH3, CD3G,
GCC1, PPARG, VPS26C, PLEKHF2, SLC38A10, ARCN1, SYT1, PPID, RGPD2, SLC16A1, ALB, SLC22A2, CALCRL, DENND4C, TNPO3, SNX32, TSNAX, RPS7, TOMM7, ANKRD50, RPL26L1, PIK3R1, PLA2G10, CDC50B, NSF,
EGR2, ATP6V1G1, ZC3H11A, IL6, APOH, XPOT, UPF2, GLS2, IFT25, PEX12, SLC6A5, STX6, GPM6B, PEX5L, COX18, VDAC3, CADPS2, RAB10, SLC22A4, SLC7A13, RPS3, STARD4, KATNB1, SLC6A15, PPARD,
CEP57, STYX, KPNA6, SLCO1C1, RAB35, SLC22A9, VPS4B, RAB3GAP2, EXOC8, SRPRB, RPL24, TOMM5, CA3, RAB11FIP1, P2RX7, VPS52, STRA6, PPFIA2, PAN3, SEC22C, RPL23A, SEC11C, GOLT1A, AHCYL1, ACVR2B,
VPS45, CA5A, NECAB3, SLC16A8, VAMP4, FYB1, RAB4A, IFT22, CA9, PLEK, RPS3A, FABP5, RAB25, SLC38A9, MON2, RPL32, AP1G2, RPL10A, RPL8, NOP58, SLC35A5, CA12, FRAS1, RAN, RPL11,
SLC33A1, ATP8A1, SLC6A8, TACR2, AP3S1, ARF4, TOMM20, SYTL2, CLIP1, LY6E, RAPGEF4, THOC2, PEX3, TMED10, SLC27A2, SNCA, HGS, RPL18, BTN3A1, APOL3, RAB37, RPL3, SRPRA, CBLN1, IPO8,
ARRB2, CCR7, CERT1, RAB40B, AMN, APBA1, ZW10, XPO5, NUP214, MPC1L, UNC93B1, SLC35A3, SIX3, LRP1, ATP10A, DDX19B, SYTL3, RPS17, SNX22, SLC5A7, YKT6, RAB14, GOT2, RPL23, RAB3D,
PITPNA, SLC22A6, SEC24B, FOLR1, TXNIP, ZMAT3, RPLP0, LIN7A, CPTP, PML, EHD3, APOC2, SNX10, NUP35, GHSR, YWHAZ, S100A13, AQP11, OSBP, CD36, PDE2A, PMPCA, ATP8B2, ZDHHC17, SLC25A1,
SLC38A6, RPL14, COG8, AGAP1, ACTN4, KCNJ10, SLC17A3, NDUFA13, BBS5, CA1, YWHAE, SRSF5, RAB38, TRIM27, SLC7A6, RERE, RFT1, FMN2, SLCO2A1, AP4B1, MC4R, NXF1, SNX8, KPNA4, KPNA7,
EIF2D, PEX7, LMAN1, ATP1B1, RPL13A, NUP62, SYNDIG1, IWS1, PRKCI, VAMP8, MYRIP, FYTTD1, DGKD, TIMM8B, SNX4, NUP153, SLC7A8, AQP3, RASSF9, SCAMP4, PARK7, SPIRE1, RNF19B, NXF5, PPT1,
SRSF4, STARD10, HDLBP, HK2, ATP6AP1, SPCS2, TLR2, CPLX1, SLC25A20, CPSF3, REEP2, KLHL20, SEC11A, RAB41, SLC29A2, CDC37, ABCG4, SLC22A3, RAB9B, PDX1, EXOC1, TCN1, SLC25A23, SLC66A1, SLC16A12,
VPS35L, UNC13B, RTRAF, PSAP, RPL36, KPNB1, MTX1, GDI1, PEX26, RAB2A, SLC6A17, GPAM, OAZ3, SLC35D2, VPS41, PLA2G4F, NKD2, GSK3B, ATP6V1B1, SLC15A1, ABCC5, VTCN1, ARHGEF2, AP5Z1, SIDT2,
SLC35B1, EDN1, NUP42, ZP2, SLC4A9, FAM3B, FOLR3, YES1, GUK1, SLC22A16, SLC7A5, SLCO1B3, SIGMAR1, EXOC7, SCAMP3, RAB8B, SLC29A3, SSR4, EIF4ENIF1, CUBN, BLOC1S3, RIMS2, APOE, MYADM, LMNA,
CDK5, BECN1, CLEC4M, IGF2BP3, SLCO1B1, APOBEC1, GM2A, MLC1, NLRC4, SLC26A3, CANX, XPO6, EIF4A3, SLC17A6, SLC16A10, HPS4, CFHR4, RAB20, OS9, ARFGEF1, PICK1, BLZF1, NAPB, SLC47A1, HPS1,
ABCB9, SEC13, APOL2, MCL1, WASHC1, ANO9, BMAL1, GDAP1, KDELR3, LMF1, MTX2, TRAM1, RPL27, FUZ, SLC35A2, RAB42, BTN3A2, GLS, ARL6IP1, SLC35B4, STEAP3, PHIP, AKAP12, REP15, GCKR,
CTSA, ABCG5, OGA, FIS1, ANK2, CEP41, LYST, NOTCH1, RAB39B, ATP10B, STARD3, ATP11C, IGF2BP1, LBP, ARFGAP3, RFTN1, RAB7A, SNX6, ABCC11, VPS18, SLC18A2, RAB40A, BTF3, GLTP, ZC3H3,
TRIM3, SLC1A5, SLC17A7, SELENOS, BRAF, NUP88, DDOST, MMP7, TOMM70, HNRNPA2B1, RPN2, AP3M2, PPY, SEC23B, GGA1, SRP68, COPA, RPL38, AP2A1, RABL2A, APOM, TRIP11, PPBP, PRKAG3, DNLZ,
HNRNPA1L2, LIN7B, DAG1, RPS14, ERP29, DDX19A, CYB5R4, SNX2, PLA2G5, THOC7, GAL, AKT2, SNX24, SSR1, SLC38A1, SLC29A4, AIM2, SLC17A5, SLC13A2, NAGPA, NAPG, TIMM50, RANBP17, RPL7A, ARHGAP33,
AP1B1, MAGOHB, RPL9, CARTPT, PRAF2, SPCS1, ATG4C, RPH3A, S100A12, EXOC5, VPS37B, TOM1L1, M6PR, SLC4A7, CHMP5, RPL30, FMR1, SNX21, ZP3, ATG4B, STX1B, RAB15, HID1, VPS33B, DUOXA2,
TNKS, GCC2, RAB32, COPZ1, G6PC3, COPB2, PIP5K1A, RAB33B, SLC16A6, AGAP2, DNAJC13, STX12, MAGOH, HSP90AA1, SNAPIN, TMEM115, RFTN2, TIMM21, PNPLA8, TPR, NOTCH2, GATA3, SCAMP5, CRHR1, SLC22A8,
SLC2A12, TIMM13, CACNA1A, ZFYVE16, TNPO2, PRELID2, COG4, SLC26A1, ADAMTS9, IGF2BP2, NUP98, TOMM34, MICALL1, PTTG1IP, HIKESHI, VAMP7, AZIN2, SLC16A9, SYTL5, RAB26, RPLP2, AQP6, TSNARE1, SLC19A3, TIMM22,
STAM2, SEC61B, RAB5C, IPO5, SLC6A2, KIF20A, NUP160, CA13, SLC25A12, RPL31, ATP8A2, PPFIA1, STAR, VTI1B, CA14, SLC22A14, ATP9B, RAB36, TOMM40, CLTB, RPS2, AGT, FHIP1B, FZD4, RAB1A,
STXBP2, TST, PCLO, RILP, ABCA12, SLC6A18, SLC7A6OS, CD24, ATP6V1D, HOOK3, NECAP2, SMAD2, SLC4A11, SYS1, RPS8, JAKMIP1, TRAF3IP2, PITPNB, SLC37A1, ABCA10, SNAP25, DMBT1, SCARB2, FOXP1, RPLP1,
LAX1, RHBDF2, ALKBH5, SLC7A14, SLC6A1, GOLGA7, ARL4D, SLC46A1, KRT18, SLC2A9, RAB40AL, TMED2, INS, CA2, PKD1, DMTN, COPG2, FBXO7, SLC51B, SLC29A1, VPS33A, ATG16L2, SLC26A7, PLTP, CBLN4,
POLR2D, BBIP1, SEC22A, PPP3CA, SLC18A1, SEC16A, WASHC2A, ZFAND2B, SYTL4, SLC38A2, CCDC93, RPL37A, BSG, RPL15, COPE, ARFRP1, ARFGEF2, SEC24C, ABCA1, RPL22, SMG5, CPT1B, UPK3A, SLC43A1, PDIA3,
RPL36A, RBM8A, LIN7C, PEX5, CHMP6, EXOC2, TRAK2, ATP11A, TRAM2, MVP, CHI3L1, SLC18A3, ARF6, HERC2, APOA2, ARV1, PTPRN, SLC23A2, SLC2A6, VCP, RAB9A, HNF1B, TMED3, LCAT, RPS20,
SLC7A3, PLA2G1B, MAMDC4, RAB40C, SPCS3, PTGER3, RPS13, SLC2A3, COPG1, BBS7, STXBP4, NPFF, NFKBIE, ENY2, OPRD1, UPF1, UBA52, MGARP, HOOK2, RPL4, CALHM1, SLC2A11, SNX3, TIMM23, SLC35D1,
VPS28, TSPOAP1, TIMM9, G6PC1, MPC2, SOAT2, RPL35, BBS4, RPS4Y1, CLN3, IPO13, SLC28A2, OSBPL5, PDZK1, KCNN4, MFF, ABCB6, SFTPA1, RAB11B, XPO4, SLC2A14, USE1, SLC25A17, NCBP2, RGPD3,
SLC75A1, RAB5A, TGFB2, SNX16, ATP6V1E2, SYNRG, ARF3, SLC1A1, PACS1, DRD2, SLC25A42, SLC2A10, LRSAM1, MYL12A, SEC63, COG7, SNX17, APOL4, PDIA4, PSEN2, RTP3, SLC25A22, STX17, PDCD6IP, SEC31B,
P2RX1, MVB12A, COG3, ZDHHC3, RHCG, ANK3, UNC50, OSBPL3, ESYT3, ZFYVE9, CD209, TNF, SYNGR1, SLBP, SRSF11, STAT3, CLTCL1, POU2F2, MS4A2, NUP155, VPS26B, SMG6, BCL3, LTBP2, RPH3AL,
SLC5A4, SFT2D3, CPLANE2, PMPCB, NGFR, VPS13A, CDK16, RHAG, SLC6A20, ARL3, SLCO1A2, SLC23A1, GOLGA1, RPS11, SLC16A3, SPX, SEC62, ATP9A, SLC36A1, FOLR2, PRELID3B, CALR, WASHC2C, SLC16A5, VIPAS39,
VPS25, TRAM1L1, XPO7, CFTR, LCA5, GAS6, RINT1, PRKCB, RUFY1, PEA15, SLC43A2, RASEF, TBC1D17, TOR1A, UBAP1, EIF4E, SNX25, GPR119, RPL27A, PAM16, ARF1, EMB, CCL19, TOMM40L, AQP9,
NXT2, SLC25A36, OR1D2, ASPSCR1, TTR, VPS39, SDCBP, NEUROD1, SURF4, ANO4, BBS1, CCDC22, VPS4A, SLC19A2, RPS27A, PDCD6, SYTL1, SNX13, NUS1, TOM1, TSPO, SLC5A1, AGFG1, SLC37A3, DNAJC15,
SEC23A, EXOC3, NMB, SLC44A2, SRSF6, GABARAPL2, RAB2B, SLC6A11, SLC1A3, PAFAH1B1, TRPC4, RAB39A, SLC22A12, DERL2, RPS18, EDNRA, OSBPL11, SERINC1, ATP8B4, PLIN2, FGF9, RPS5, GOLGA4, RAB6A, SLC37A4,
WASHC3, IFT27, ARL6IP5, ENTR1, KDELR2, SEC61A2, RINL, STX2, TRPS1, SPNS1, ABCA3, EGF, INPP5K, RAB3A, TBC1D5, ESYT1, PCTP, SLC4A2, SLC44A1, RAB13, RPS24, ATP11B, GORASP1, DUSP16, CXCL10,
PNP, AZGP1, DISP1, SNX20, SPNS3, ABCA4, VAMP5, GJA1, ADCYAP1, CA5B, RAB12, ABCA5, UPF3B, PTCH1, ARL6, NUP85, PEX16, VPS37C, TAP1, PIK3R2, AP5M1, RAB11FIP2, NACAD, KIF18A, CACNB4,
DERL1, ARFIP1, RANBP2, KPNA3, SLCO4C1, RPSA, SDAD1, GRPEL2, VTI1A, EXOC3L1, SLU7, AP4E1, AQP5, SSR2, MT3, SLC10A3, RAB30, SFT2D1, SLC16A13, SLC35D3, CLU, ATP6V1E1, PREB, CPT1A, MYH9,
TNPO1, SLC10A6, SLC28A1, PLEKHA8, CKAP5, RRBP1, AIP, SLC22A5, AP4M1, GDI2, THOC3, PPFIA4, DENND1B, RPL10, SERINC3, SLC27A6, CHMP2A, OPTN, SLC1A2, SEH1L, PDPN, SRP72, PARD3, NUP58, SLC4A8,
TIMM17A, AFTPH, MTX3, CCHCR1, PSEN1, SCAMP1, NMUR2, BDNF, MAPK9, ADORA1, CENPF, RGPD4, ATP6V1A, VAMP2, BLOC1S6, PEX2, TMED5, ABCB7, NUTF2, AKT1, VPS53, PITPNM3, THOC1, KISS1R, SRP9,
RAB17, STX10, NASP, AP1S1, SNX15, LCP2, SNX11, CPSF2, RPL39, NXF3, CD74, TCN2, RP2, AQP1, ATG4D, SLCO2B1, CPT2, AKR1C4, NMD3, KPNA2, SLC6A19, LYN, PITPNM1, PEX10, SLC4A5,
TAP2, RPS16, CHMP4B, ATP8B1, NLRP3, GHRH, APOA5, DAB2, CAV1, SFT2D2, STX18, IPO7, ITGB1BP1, LONP2, RAB33A, BCAP31, CCDC91, IFT56, RPL41, UPF3A, SMURF1, EHD1, CHP1, CASC3, TRAPPC8,
EIF5A2, VPS35, JAGN1, VPS51, MACF1, KIF13B, MCOLN1, MAPK1, TGFBRAP1, XK, KCNIP3, SCG5, AGXT, NPC1, KDELR1, CAMK2G, COMMD1, FABP1, PITPNC1, ATG7, SLC25A5, NUP205, TIMM10, MAFA, RAB19,
GH1, ESYT2, VAMP3, LMTK2, SRP54, FLVCR2, YWHAH, SERINC5, TIMM17B, KIF17, RNPS1, DNAJC14, RPS19, UBE2Q1, COL1A1, SLC7A7, MPC1, STX16, SLC4A4, RAB11A, NOD2, HOMER3, SLC30A8, PTPN23, BID,
CEP290, NACA2, TMCO6, SLC10A5, NECAP1, SLC2A2, SLC35A4, VLDLR, AP1G1, APOBR, APOL5, NUP50, RBP4, RPS10, RAMP3, SLC6A7, HRG, AKAP6, TGFB3, TFRC, SORT1, PEX14, MIP, RPL34, TLK1,
OCA2, THOC6, SH3BP4, ANO7, AKR1C1, SERP1, APOC4, APBA3, SORL1, STXBP3, BBS9, COG1, G6PC2, SLCO3A1, PEX19, SLC3A1, VPS37A, ECT2, CLTC, SRRM1, SLC25A13, SLC15A3, LMAN2L, RPL37, ATP6V1F,
STRADB, SLC32A1, NOX5, SLC35B2, SAR1B, CDC40, SLC25A11, MLPH, SIL1, SLC6A9, LIPG, RPAIN, SLC50A1, SNX18, RPS12, AKTIP, SLC27A1, SLC14A1, APOLD1, RILPL2, RPL21, MYO7A, GOSR2, SLC22A11
